hsa-miR-199b-3p
Homo sapiens, Harmonizome dataset TargetScan Predicted Nonconserved microRNA Targets

Link: http://www.targetscan.org/cgi-bin/targetscan/vert_70/targetscan.cgi?mirg=hsa-miR-199b-3p
Set type: microRNA
Association: target gene-microRNA associations predicted using nonconserved miRNA seed sequences
Measurement: association by computational motif search

Genes (214):
RP1, PCDH11X, PTGR2, ADAM22, APLF, SLC44A5, FDX1, GORAB, RUFY4, PROSER1, YES1, DNHD1, WFDC8, AMZ2, GPAT3, KCNAB1, MS4A7, CDNF, NRBP2, CD1C, PTPRZ1, NLRP1, CYB5R4, LPAR5, RAPGEF4,
ZNF227, RNFT1, TMEM107, MAB21L3, UBQLN1, NRIP1, DPYD, TCAF2, PCDH7, SYNPO2, PIGB, TMEM220, EPG5, SGK2, UBR2, GIP, ADTRP, WDR36, HSF5, MEDAG, NF1, DOLPP1, FCGR3A, FCGR3B, STARD9,
SPIRE1, MYO5B, CTNNA2, TWNK, PIP5K1B, PIGA, NCOA4, CETN3, ZNF174, FGFR1OP2, EOGT, MTARC1, CCDC88C, SRD5A3, SPG7, SH3GLB1, COG7, UTP20, KIF5C, KLLN, TESMIN, EPHA1, ERO1A, HSDL1, CYP1B1,
EFCAB13, GPR37, IMP3, SLC25A46, ZSCAN30, ATP6V1C2, NINL, ZNF81, FAM234B, RAB3D, DSCC1, TMEM106B, SUSD3, VLDLR, TMED5, TAF2, CCSAP, HVCN1, PRKCI, CHMP5, DARS1, CISD2, TCIM, SRP19, TAFA4,
THAP2, KAZN, DPAGT1, FAXC, C19orf12, ZCCHC17, KHDC4, CCNY, PCDHB12, TM2D2, PRKCB, EIF1AX, RUNDC1, FLVCR1, SETD4, VPS33A, ARHGAP21, RAD9A, SEMA3C, SSX2, SSX7, SLC4A5, CYP24A1, SMIM8, PTPRC,
UBXN2B, SSX2B, GCSH, KCNH2, SEPTIN14, IMMT, LINC02872, DOK5, MRFAP1, ZNF441, CLDN8, JAGN1, CNEP1R1, PLEKHA3, OPN5, GCNT2, ZDHHC11, KCTD7, KCNJ13, OGFRL1, DIMT1, FAM20B, ARG2, PTER, HAT1,
DNAJA4, MB21D2, FAM110C, WHAMM, AGL, ERAP1, NTNG1, ZNF776, TBC1D12, SPMIP2, ASAP2, RABGGTB, NTRK2, BCAR3, ZNF71, NIBAN1, PLIN1, SLC16A12, TEPSIN, CLEC12B, ZBTB10, UPF2, SLFN11, USP25, TENT5D,
SLC38A1, ZC3H14, GLT8D2, GPR160, GPLD1, GPATCH3, MUC7, TMPRSS4, SYT16, PHKA1, BCL2L13, THAP9, MAP3K4, GATC, PDE3B, BPIFC, DSC2, IPCEF1, SPRED1, USP8, PALM2AKAP2, HEMK2, TRIM5, OSTM1, TRIM4,
KIF3A, PCLO, C9orf72, EMCN, MYOZ2, KDM3A, FLG2, IL13RA1, COG5, SFTPB, SAMTOR, MAN1A2, SLC46A2, SLC22A15
